Panel: Movement Disorders Superpanel (part 2 of 3)
Species: Homo sapiens
Database: PanelApp Australia gene panels (green: diagnostic grade; amber: borderline; red: low evidence)
Parent terms: is a Neurology and neurodevelopmental disorders

Genes on the panel, continued:
- GRID2: green, (biallelic; Spinocerebellar ataxia, autosomal recessive 18, 616204)
- GRIN1: green, (both monoallelic and biallelic; Neurodevelopmental disorder with or without hyperkinetic movements and seizures, autosomal dominant, MIM# 614254; Neurodevelopmental disorder with or without hy) PMID:29365063 PMID:27164704
- GRM1: green, (biallelic; Spinocerebellar ataxia, autosomal recessive 13; Spinocerebellar ataxia 44, 617691, autosomal recessive spinocerebellar ataxia type 13, 614831)
- GRN: green, (monoallelic; Frontotemporal lobar degeneration with ubiquitin-positive inclusions, MIM# 607485) PMID:17923627 PMID:20301545; (biallelic; neuronal ceroid lipofuscinosis 11, MONDO:0013866) PMID:39812704 PMID:39394881; (monoallelic; Frontotemporal lobar degeneration with ubiquitin-positive inclusions,	MIM#607485)
- GSN: red, (monoallelic; Spastic ataxia, MONDO:0017845, GSN-related)
- GSS: green, (biallelic; Gluthathione synthetase deficiency, MIM# 266130) PMID:15717202
- GSX2 (GS homeobox 2): green, (biallelic; Diencephalic-mesencephalic junction dysplasia syndrome 2	618646; Intellectual disability) PMID:31412107 PMID:39119454
- GTPBP2 (GTP binding protein 2): green, (biallelic; Jaberi-Elahi syndrome, MIM#617988) PMID:26675814 PMID:29449720
- H6PD: amber, (biallelic; Parkinson disease MONDO:0005180) PMID:40959972
- HACE1: amber, (biallelic; Spastic paraplegia and psychomotor retardation with or without seizures MIM#616756) PMID:26424145 PMID:26437029
- HARS1: amber, (biallelic; multisystem ataxic syndrome) PMID:32333447
- HARS2: red, (biallelic; Perrault syndrome 2, MIM#	614926) PMID:31827252
- HEXA: green, (biallelic; GM2-gangliosidosis, several forms, 272800; Tay-Sachs disease, 272800) | red, (biallelic; GM2 Gangliosidosis; Tay-Sachs disease)
- HEXB: green, (biallelic; Sandhoff disease, infantile, juvenile, and adult forms, 268800; Sandhoff disease, 268800)
- HIBCH (3-hydroxyisobutyryl-CoA hydrolase): green, (biallelic; 3-hydroxyisobutryl-CoA hydrolase deficiency, MIM#	250620) PMID:26026795 PMID:25251209; (biallelic; 3-hydroxyisobutryl-CoA hydrolase deficiency, MIM# 250620; Paroxysmal dyskinesia (exercise induced or without clear trigger)
- HPCA: green, (biallelic; Dystonia 2, torsion, autosomal recessive, 224500; MONDO:0009141) PMID:25799108 PMID:30991467
- HPRT1: green, (x-linked; Lesch-Nyhan syndrome; Dystonia) PMID:20301328
- HSD17B4: green, (biallelic; Perrault syndrome 1, MONDO:0009300; d-bifunctional protein deficiency, MONDO:0009855) PMID:42231982 PMID:41367148
- HSPD1 (heat shock protein family D (Hsp60) member 1): green, (monoallelic; hypomyelinating leukodystrophy 4, MONDO:0012824) PMID:39500555
- HTRA2: green, (biallelic; 3-methylglutaconic aciduria type 8 MONDO:0044723) PMID:27208207 PMID:27696117
- IFRD1: red, (monoallelic; Hereditary spastic paraplegia MONDO:0019064, IFRD1-related) PMID:29362493 PMID:28601596
- IMPDH2: green, (monoallelic; Neurodevelopmental disorder with dystonia)
- INPP4A: green, (biallelic; Neurodevelopmental disorder, MONDO:0700092) PMID:39315527
- INPP5E: green, (biallelic; Joubert syndrome 1)
- IQSEC2: green, (x-linked; intellectual disability, X-linked 1, MONDO:0010656) PMID:30666632
- IRF2BPL: green, (monoallelic; Neurodevelopmental disorder with regression, abnormal movements, loss of speech, and seizures 618088) PMID:30166628; (monoallelic; Neurodevelopmental disorder with regression, abnormal movement, loss of speech and seizures, 618088) PMID:30057031
- ITM2B: green, (monoallelic; Cerebellar ataxia, cataract, deafness, and dementia or psychosis; Danish familial dementia) PMID:10391242 PMID:10781099
- ITPR1 (inositol 1,4,5-trisphosphate receptor type 1): green, (monoallelic; Spinocerebellar ataxia 15 MIM#606658; Spinocerebellar ataxia 29, congenital nonprogressive MIM#117360)
- JAM2: green, (biallelic; basal ganglia calcification, idiopathic, 8, autosomal recessive, MONDO:0032938) PMID:32142645
- JPH3 (junctophilin 3): amber, (both monoallelic and biallelic; paroxysmal dystonia, intellectual disability)
- KARS1: green, (biallelic; leukoencephalopathy, progressive, infantile-onset, with or without deafness, MONDO:0030893) PMID:34172899 PMID:31192300
- KATNIP: green, (biallelic; Joubert syndrome, MONDO:0018772) PMID:40621737 PMID:32164589
- KCNA1: green, (monoallelic; EPISODIC ATAXIA, TYPE 1; myokymia with periodic ataxia) PMID:11026449; (unknown); (monoallelic; Episodic ataxia/myokymia syndrome, MIM# 160120) PMID:11026449
- KCNA2: green, (monoallelic; Episodic ataxia; Epileptic encephalopathy, early infantile, 32, MIM# 616366) PMID:27733563 PMID:27543892; (monoallelic; Early infantile encephalopathy 32, 616366) PMID:29050392
- KCNC1: green, (monoallelic; complex neurodevelopmental disorder, MONDO:0100038; progressive myoclonic epilepsy type 7, MONDO:0014521) PMID:42347804 PMID:40765656
- KCNC3: green, (monoallelic; Spinocerebellar ataxia 13 MIM#605259)
- KCND3: green, (monoallelic; Spinocerebellar ataxia 19, MIM#	607346) PMID:32823520
- KCNJ10: green, (biallelic; Seizures, Sensorineural Deafness, Ataxia, Mental Retardation, and Electrolyte Imbalance Syndrome; SESAME syndrome, 612780); (both monoallelic and biallelic; Paroxysmal dyskinesia, MONDO:0015427, KCNJ10-related) PMID:38979912 PMID:38436103
- KCNJ15: red, (monoallelic; Parkinson disease, MONDO:0005180, KCNJ15-related) PMID:40566643
- KCNJ2: green, (monoallelic; Andersen syndrome, MIM# 170390) PMID:16217063 PMID:16571646; (unknown)
- KCNMA1: green, (monoallelic; Liang-Wang syndrome, MONDO:0032886; Neurodevelopmental disorder, MONDO:0700092) PMID:35730691 PMID:35156297; (monoallelic; Paroxysmal nonkinesigenic dyskinesia, 3, with or without generalized epilepsy, MIM# 609446) PMID:15937479 PMID:26195193; (monoallelic; Paroxysmal nonkinesigenic dyskinesia, 3, with or without generalized epilepsy MIM#609446) PMID:26195193 PMID:15937479
- KCNN2: green, (monoallelic; Dystonia 34, myoclonic, MIM#619724; Neurodevelopmental disorder with or without variable movement or behavioural abnormalities, MIM#619725) PMID:32212350 PMID:33242881; (monoallelic; Neurodevelopmental disorder with or without variable movement or behavioural abnormalities, MIM#619725) PMID:33242881
- KCNQ2: green, (monoallelic; Myokymia, MIM# 121200; Seizures, benign neonatal, 1, MIM# 121200); (unknown) | amber, (monoallelic; Epileptic encephalopathy, early infantile, 7 MIM#613720) PMID:12742592 PMID:32585800; (monoallelic; Early infantile encephalopathy 7, 613720; Myokymia, 121200) PMID:22169383 PMID:20962009
- KCNQ3: green, (monoallelic; Seizures, benign neonatal, 2, MIM# 121201) PMID:33337327 PMID:25524373; (monoallelic; Seizures, benign neonatal, 2, MIM# 121201) PMID:33337327
- KCTD17: green, (monoallelic; Dystonia 26, myoclonic MIM#616398) PMID:25983243 PMID:30642807
- KCTD7: green, (biallelic; progressive myoclonic epilepsy type 3, MONDO:0012721) PMID:38231304 PMID:27742667
- KGD4: amber, (biallelic; Leigh syndrome - MONDO:0009723, MRPS36/KGD4-related) PMID:38685873
- KIAA0586: green, (biallelic; Joubert syndrome 23, MONDO:0014664) PMID:40448720 PMID:39898050
- KIF1A: green, (monoallelic; Neurodevelopmental disorder, MONDO:0700092) PMID:38785164 PMID:38681507; (monoallelic; Dystonia; spastic paraplegia) PMID:32096284 PMID:32935419
- KIF1C: green, (biallelic; Spastic ataxia 2, autosomal recessive MIM#611302) PMID:24482476 PMID:24319291 | amber, (biallelic; Spastic ataxia 2, autosomal recessive, MIM#	611302) PMID:31413903
- KIF5A: green, (monoallelic; hereditary spastic paraplegia 10, MONDO:0011408) PMID:40518753 PMID:31286494 | amber, (monoallelic; Spastic paraplegia 10, autosomal dominant MIM#604187) PMID:18853458
- KIF7: green, (biallelic; Koubert syndrome 12; Acrocallosal syndrome, Schinzel type)
- KLC1: green, (monoallelic; KLC1-related neurodevelopmental disorder, MONDO:0700092) PMID:42372486
- KMT2B: green, (monoallelic; Dystonia 28, childhood-onset , MIM#617284); (monoallelic; early-onset dystonia; Dystonia 28, childhood-onset 617284) PMID:27839873 PMID:27992417
- L2HGDH: green, (biallelic; L-2-hydroxyglutaric aciduria MIM#236792) PMID:24753671 PMID:18780161; (biallelic; L-2-hydroxyglutaric aciduria, MONDO:0009370) PMID:42205672 PMID:40870031
- LAMA1: green, (biallelic; Poretti-Boltshauser syndrome; Cerebellar ataxia, intellectual disability, oculomotor apraxia, cerebellar cysts syndrome) PMID:26932191 PMID:25105227
- LARS2: green, (biallelic; Perrault syndrome 4; Hydrops, lactic acidosis, and sideroblastic anemia, MIM# 617021) PMID:29205794 PMID:32423379
- LETM1: green, (biallelic; Childhood-onset neurodegeneration with multisystem involvement due to mitochondrial dysfunction (CONDMIM), MIM#620089) PMID:36055214
- LMNB1: green, (monoallelic; Leukodystrophy, adult-onset, autosomal dominant MIM#169500) PMID:31695592
- LRP10: green, (monoallelic; Parkinson disease MONDO:0005180) PMID:36434476 PMID:33913039
- LRRK2: green, (monoallelic)
- LRSAM1: green, (monoallelic; Charcot-Marie-Tooth disease axonal type 2P, MONDO:0013753) PMID:30996334
- LYST: green, (biallelic; Chediak-Higashi syndrome, MONDO:0008963) PMID:34483340 PMID:28193763; (biallelic; Chediak-Higashi syndrome MONDO:0008963) PMID:23436631 PMID:23521865
- MAB21L1: green, (biallelic; cerebellar, ocular, craniofacial, and genital syndrome, MONDO:0032774) PMID:30487245
- MAG: green, (biallelic; Spastic paraplegia 75, autosomal recessive, MIM#	616680; Cerebellar ataxia) PMID:32629324 PMID:32340215
- MAN2B1: green, (biallelic; alpha-mannosidosis, MONDO:0009561) PMID:35242565 PMID:34486965
- MAPK8IP3: amber, (monoallelic; Neurodevelopmental disorder with or without variable brain abnormalities OMIM# 605431) PMID:30612693 PMID:30945334
- MAPT: green, (monoallelic; late-onset Parkinson disease MONDO:0008199) PMID:20301678 | amber, (biallelic; Dementia, frontotemporal, with or without parkinsonism MIM#600274) PMID:17319286 PMID:15883319
- MARS2: green, (biallelic; Spastic ataxia 3, autosomal recessive MIM#611390) PMID:16672289 PMID:22448145; (biallelic; Spastic ataxia 3, autosomal recessive MIM#611390)
- MAT1A: red, (biallelic; Methionine adenosyltransferase deficiency, autosomal recessive MIM#250850) PMID:8770875
- MBOAT7: green, (biallelic; complex neurodevelopmental disorder, MONDO:0100038) PMID:30701556
- MECP2: green, (x-linked; MECP2-related disorders; Rett syndrome, MIM# 312750) PMID:31970230 PMID:27050783
- MECR: green, (biallelic; Dystonia, childhood-onset, with optic atrophy and basal ganglia abnormalities, MIM# 617282; MONDO:0015003) PMID:27817865 PMID:33401012
- MED13L: green, (monoallelic; syndromic intellectual disability, MONDO:0000508) PMID:29511999
- MED27: green, (biallelic; neurodevelopmental disorder with spasticity, cataracts, and cerebellar hypoplasia, MONDO:0859137) PMID:41017421 PMID:37517035; (biallelic; Intellectual disability; cerebellar hypoplasia) PMID:33443317
- MFSD8 (major facilitator superfamily domain containing 8): green, (biallelic; neuronal ceroid lipofuscinosis 7, MONDO:0012588) PMID:41045016 PMID:39108195
- MICU1: green, (biallelic; proximal myopathy with extrapyramidal signs, MONDO:0014300) PMID:40434710 PMID:38380193; (biallelic; Myopathy with extrapyramidal signs, MIM# 615673) PMID:24336167 PMID:29721912
- MINPP1: green, (biallelic; pontocerebellar hypoplasia, MONDO:0020135) PMID:40508022 PMID:33257696
- MKKS: amber, (biallelic; Bardet-Biedl syndrome 6, 605231) PMID:15637713
- MKS1: green, (biallelic; Joubert syndrome 28)
- MLC1: green, (biallelic; megalencephalic leukoencephalopathy with subcortical cysts 1, MONDO:0024555) PMID:41483250 PMID:35468122
- MMACHC: green, (biallelic; Methylmalonic aciduria and homocystinuria cblC type, 277400; Methylmalonic aciduria and homocystinuria, cblC type, 277400)
- MMADHC: red, (biallelic; Homocystinuria, cblD type, variant 1 MIM#277410) PMID:15292234 PMID:18385497
- MME: amber, (monoallelic; Neurodevelopmental disorder, MONDO:0700092; spinocerebellar ataxia 43, MONDO:0014867) PMID:42132968 PMID:38681507
- MOGS: red, (biallelic; Congenital disorder of glycosylation, type IIb, MIM# 606056) PMID:33058492
- MORC2: green, (monoallelic; Axonal type CMT disease type 2Z, 616688; Cerebellar ataxia) PMID:28402445
- MPV17: red, (biallelic; Mitochondrial DNA depletion syndrome 6 (hepatocerebral type) MIM#256810) PMID:29282788
- MPZ: green, (monoallelic; Charcot-Marie-Tooth disease type 1B, MONDO:0007307) PMID:33960567
- MRE11: green, (biallelic; Ataxia-Telangiectasia-Like Disorder; Ataxia-telangiectasia-like disorder 1, 604391)
- MSTO1: green, (both monoallelic and biallelic; Myopathy, mitochondrial, and ataxia MIM#617675)
- MT-ATP6: green, (mitochondrial; Mitochondrial complex V (ATP synthase) deficiency, MONDO:0014471, MT-ATP6-related) PMID:40112238
- MT-CO1: green, (mitochondrial; Mitochondrial respiratory chain complex deficiency, MONDO:0000066, MT-CO1-related) PMID:30743023 PMID:39460813
- MT-CO2: green, (mitochondrial; Mitochondrial respiratory chain complex deficiency, MONDO:0000066, MT-CO2-related) PMID:34325999 PMID:30315213
- MT-CYB: green, (mitochondrial; mitochondrial respiratory chain complex deficiency, MONDO:0000066, MT-CYB-related) PMID:39858655 PMID:34804306
- MT-ND3: green, (mitochondrial; Mitochondrial disease (MONDO:0044970), MT-ND3-related) PMID:1928099 PMID:14705112
- MT-ND4: green, (mitochondrial; Mitochondrial disease (MONDO:0044970), MT-ND4-related) PMID:12707444 PMID:16120329
- MT-ND5: green, (mitochondrial; Leber hereditary optic neuropathy, MONDO:0010788; MELAS syndrome, MONDO:0010789) PMID:35719398 PMID:34025555
- MT-ND6 (mitochondrially encoded NADH dehydrogenase 6): red, (mitochondrial; Leber Optic Atrophy; Parkinsonism)
- MT-TC: amber, (mitochondrial; Mitochondrial disease (MONDO:0044970), MT-TC-related) PMID:8829635 PMID:9185178
- MT-TE: green, (mitochondrial; Mitochondrial disease (MONDO:0044970), MT-TE-related) PMID:8155739 PMID:21194154
- MT-TG: green, (mitochondrial; Mitochondrial disease (MONDO:0044970), MT-TG-related) PMID:8079988 PMID:9199564
- MT-TH: green, (mitochondrial; Mitochondrial disease (MONDO:0044970), MT-TH-related) PMID:12682337 PMID:14967777
- MT-TK: green, (mitochondrial; MERRF syndrome, MONDO:0010790; Mitochondrial disease, MONDO:0044970) PMID:34025555 PMID:32538863
- MT-TL1: green, (mitochondrial; MERRF syndrome, MONDO:0010790; Mitochondrial disease, MONDO:0044970) PMID:40787093 PMID:40707189
- MT-TS2: green, (mitochondrial; Mitochondrial disease (MONDO:0044970), MT-TS2-related) PMID:9792552 PMID:10090882
- MT-TV: green, (mitochondrial; Mitochondrial disease (MONDO:0044970), MT-TV-related) PMID:9450773 PMID:12056939
- MT-TW: green, (mitochondrial; Mitochondrial disease (MONDO:0044970), MT-TW-related) PMID:7695240 PMID:9266739
- MT-TY: green, (mitochondrial; Mitochondrial disease (MONDO:0044970), MT-TY-related) PMID:11071502 PMID:11756614
- MTCL1: green, (biallelic; slowly progressive cerebellar ataxia, mild intellectual disability, seizures in childhood and episodic pain in the lower limbs) PMID:30548255 PMID:28283581
- MTFMT: green, (biallelic; Combined oxidative phosphorylation deficiency 15 MIM#614947; Mitochondrial complex I deficiency, nuclear type 27 MIM#618248) PMID:26060307 PMID:24461907
- MTHFR: green, (biallelic; homocystinuria due to methylene tetrahydrofolate reductase deficiency, MONDO:0009353) PMID:37148062 PMID:35018185
- MTNAP1: amber, (biallelic; Mitochondrial disease, MONDO:0044970) PMID:41720819
- MTO1: green, (biallelic; Mitochondrial disease, MONDO:0044970) PMID:29331171
- MTPAP: amber, (biallelic; ?Ataxia, spastic, 4,; Autosomal recessive spastic ataxia 4, 613672) PMID:20970105 PMID:26319014
- MTTP: green, (biallelic; Abetalipoproteinemia, 200100; Abetalipoproteinemia)
- MVK: green, (biallelic; Mevalonic aciduria 610377) PMID:12563048 PMID:10401001
- MYORG: green, (biallelic; Basal ganglia calcification, idiopathic, 7, autosomal recessive, OMIM #618317; Primary familial brain calcification) PMID:32211515 PMID:30656188; (biallelic; basal ganglia calcification, idiopathic, 7, autosomal recessive, MONDO:0032673) PMID:39180105 PMID:32451491; (biallelic; Basal ganglia calcification, idiopathic, 7, autosomal recessive, OMIM #618317; paroxysmal dyskinesia) PMID:34346093 PMID:34783389
- NAA15: green, (monoallelic; Intellectual developmental disorder, autosomal dominant 50, with behavioral abnormalities - MIM#617787) PMID:38380600 PMID:36221186
- NACC1: green, (monoallelic; chorea; dystonia) PMID:38698576
- NALCN: red, (monoallelic; congenital contractures of the limbs and face, hypotonia, and developmental delay, MONDO:0014556) PMID:41153398 PMID:37469362
- NARS1: green, (both monoallelic and biallelic; Neurodevelopmental disorder, MONDO:0700092; neurodevelopmental disorder with microcephaly, impaired language, and gait abnormalities, MONDO:0100348) PMID:38495304 PMID:32738225
- NAXE: green, (biallelic; encephalopathy, progressive, early-onset, with brain edema and/or leukoencephalopathy, 1, MONDO:0020781) PMID:38419707 PMID:37274027
- NBEA: amber, (monoallelic; Neurodevelopmental disorder with or without early-onset generalized epilepsy, MIM# 619157; Paroxysmal Kinesigenic Dyskinesia) PMID:33692494
- NDUFA13 (NADH:ubiquinone oxidoreductase subunit A13): green, (biallelic; mitochondrial complex I deficiency, nuclear type 28, MONDO:0032632) PMID:39963288
- NEFM: red, (biallelic; Cerebellar ataxia, MONDO:0000437) PMID:41913087
- NEU1 (neuraminidase 1): green, (biallelic; sialidosis type 1, MONDO:0019346) PMID:39482827 PMID:38600684
- NGLY1: red, (biallelic; congenital disorder of deglycosylation 1, MONDO:0800044) PMID:38070824 PMID:32395402
- NHLRC1: green, (biallelic; Progressive myoclonic epilepsy 2B, Lafora, 254780; Epilepsy, progressive myoclonic 2B (Lafora) 254780) | amber, (biallelic; Epilepsy, progressive myoclonic 2B (Lafora), MIM# 254780; Lafora disease) PMID:22425593 PMID:32301727
- NIT1: green, (biallelic; Brain small vessel disease 4, MIM# 621313) PMID:38430071
- NKX2-1: green, (monoallelic; Chorea, hereditary benign MIM#118700; Choreoathetosis, hypothyroidism, and neonatal respiratory distress MIM#610978) PMID:24714694 PMID:30186310; (monoallelic; Choreoathetosis, hypothyroidism, and neonatal respiratory distress 610978; Choreoathetosis, hypothyroidism and neonatal respiratory distress, 610978) PMID:10931427 PMID:27066577
- NKX6-2 (NK6 homeobox 2): green, (biallelic; Spastic ataxia 8, autosomal recessive, with hypomyelinating leukodystrophy MIM#617560) PMID:30285346 PMID:28575651; (biallelic; Autosomal recessive spastic ataxia 8 with hypomyelinating leukodystrophy, 617560; Spastic ataxia 8, autosomal recessive, with hypomyelinating leukodystrophy 617)
- NOL3: red, (monoallelic; Myoclonus, familial cortical) PMID:22926851
- NOVA2: green, (monoallelic; Neurodevelopmental disorder with or without autistic features and/or structural brain abnormalities, OMIM #618859)
- NPC1: green, (biallelic; Niemann-Pick disease, type C1 MONDO:0009757) PMID:12555942 PMID:20301473; (both monoallelic and biallelic; Niemann-Pick disease, MIM# 257220; Parkinsonism) PMID:24035292 PMID:30369906; (biallelic; Niemann-Pick disease type C1, 257220; Niemann-Pick disease types C1 and D (#257220)) PMID:10480349 PMID:17003072
- NPC2: green, (biallelic; Niemann-Pick disease type C2, 607625; Niemann-Pick disease type C2 (#607625)); (biallelic; Niemann Pick C2, OMIM 607625; Parkinsonism); (biallelic; Niemann-Pick disease, type C2 MONDO:0011873; Dystonia) PMID:34993563 PMID:17470133
- NPHP1: green, (biallelic; Joubert syndrome 4)
- NPTX1: green, (monoallelic; cerebellar ataxia MONDO#0000437, NPTX1-related) PMID:34788392 PMID:35288776
- NR4A2: green, (monoallelic; Intellectual developmental disorder with language impairment and early-onset DOPA-responsive dystonia-parkinsonism, MIM# 619911) PMID:31922365
- NUBPL: green, (biallelic; Mitochondrial complex I deficiency, nuclear type 21, OMIM # 618242) PMID:23553477 PMID:32518176
- NUP54: amber, (biallelic; Dystonia 37, early-onset, with striatal lesions, MIM# 620427; Early onset dystonia) PMID:36333996
- NUS1: green, (monoallelic; Epilepsy, myoclonus, ataxia and scoliosis; Mental retardation, autosomal dominant 55, with seizures, 617831) PMID:29100083; (monoallelic; Intellectual developmental disorder, autosomal dominant 55, with seizures, MIM#	617831; Parkinsonism) PMID:30348779
- OFD1: green, (biallelic; Joubert syndrome 10)
- OGDH (oxoglutarate dehydrogenase): amber, (monoallelic; Hereditary ataxia MONDO:0100309) PMID:42266417
- OGDHL: green, (biallelic; Yoon-Bellen neurodevelopmental syndrome, MONDO:0859221) PMID:34800363
- OPA1: green, (both monoallelic and biallelic (but biallelic mutations cause a more severe disease form); OPA1-related optic atrophy with or without extraocular features, MONDO:0800181) PMID:30165240 PMID:28494813
- OPA3: green, (biallelic; 3-methylglutaconic aciduria, type III, 258501; Optic atrophy 3 with cataract, 165300); (biallelic; 3-methylglutaconic aciduria, type III, MIM# 258501; developmental delay, hypotonia) PMID:20301646 PMID:7510656 | red, (unknown)
- OPHN1: green, (x-linked; X-linked mental retardation with cerebellar hypoplasia and distinctive facial appearance, 300486; Mental retardation, X-linked, with cerebellar hypoplasia and d)
- PAH: green, (biallelic; Phenylketonuria MIM#261600)
- PAK1: green, (monoallelic; intellectual developmental disorder with macrocephaly, seizures, and speech delay, MONDO:0032568) PMID:30290153
- PANK2 (pantothenate kinase 2): green, (biallelic; pantothenate kinase-associated neurodegeneration MONDO:0009319) PMID:23447832 PMID:20301663; (biallelic; pantothenate kinase-associated neurodegeneration MONDO:0009319; Dystonia) PMID:15911822
- PARK7: green, (biallelic; Parkinson disease 7, autosomal recessive early-onset	MIM#606324) PMID:29644727; (biallelic; autosomal recessive early-onset Parkinson disease 7 MONDO:0011658) PMID:20301402
- PAX6: red, (biallelic; Aniridia, 106210; Aniridia, Cerebellar Ataxia, And Mental Retardation)
- PCCA: green, (biallelic; Propionicacidemia, MIM#	606054) PMID:30879957
- PCCB: green, (biallelic; Propionicacidemia, MIM#	606054) PMID:30879957
- PCDH12: green, (biallelic; cerebellar ataxia, dystonia, retinopathy, and dysmorphism) PMID:30459466 PMID:35864621
- PCDHGB1: green, (monoallelic; Inherited dystonia, MONDO:0044807, PCDHGB1-related) PMID:42482420 PMID:35229923
- PCNA: amber, (biallelic; hereditary ataxia MONDO:0100309)
- PCYT2: red, (biallelic; global developmental delay; regression) PMID:31637422
- PDE10A: green, (biallelic; Early onset chorea without epilepsy; infantile onset limb and orofacial dyskinesia (OMIM 616921))
- PDE1B: green, (biallelic; Complex neurodevelopmental disorder with motor features, MONDO:0100516, PDE1B-related) PMID:40492975
- PDE2A: green, (biallelic; Paroxysmal dyskinesia; Intellectual developmental disorder with paroxysmal dyskinesia or seizures, MIM# 619150) PMID:32467598 PMID:32196122
- PDE8B: green, (monoallelic; Striatal degeneration, autosomal dominant, MIM#609161) PMID:20085714 PMID:26769607
- PDGFB: green, (monoallelic; Basal ganglia calcification, idiopathic, 5 615483); (monoallelic; Basal ganglia calcification, idiopathic, 5, MIM# 615483) PMID:23913003; (monoallelic; Basal ganglia calcification, idiopathic, 5, MIM# 615483; Paroxysmal nonkinesigenic dyskinesia) PMID:28556368 PMID:32443735
- PDGFRB: green, (monoallelic; Basal ganglia calcification, idiopathic, 4, MIM# 615007) PMID:23255827 PMID:30979360 | red, (monoallelic; Basal ganglia calcification, idiopathic, 4, MIM# 615007) PMID:24518837
- PDHA1: green, (x-linked; Pyruvate dehydrogenase E1-alpha deficiency, MIM# 312170; Paroxysmal dyskinesia (exercise induced or without clear trigger) PMID:20002125 PMID:22079328; (x-linked; Pyruvate dehydrogenase E1-alpha deficiency MIM#312170) PMID:20002125; (x-linked; pyruvate dehydrogenase E1-alpha deficiency, MONDO:0010717) PMID:41760389 PMID:35132535
- PDHX: green, (biallelic; Lactic acidemia due to PDX1 deficiency, MIM# 245349; episodic dystonia) PMID:16566017 PMID:20002125; (biallelic; Lacticacidemia due to PDX1 deficiency	MIM#245349) PMID:20002125 PMID:16566017
- PDYN: green, (monoallelic; Spinocerebellar ataxia 23; Spinocerebellar ataxia 23, 610245)
- PEX16: green, (biallelic; Zellweger syndrome (614876); Peroxisome biogenesis disorder 8B (#614877)  infantile progressive ataxia and spastic paresis)
- PEX7: green, (biallelic; Refsum disease; Peroxisome biogenesis disorder 9B, MIM#614879)
- PGK1: green, (x-linked; Phosphoglycerate kinase 1 deficiency, MIM# 300653; Haemolytic anaemia)
- PHYH: green, (biallelic; Refsum disease, MIM#	266500)
- PI4KA: green, (biallelic; Neurodevelopmental disorder, MONDO:0700092; Syndromic disease, MONDO:0002254) PMID:39312004 PMID:38003592
- PIBF1: green, (biallelic; Joubert syndrome, MONDO:0018772) PMID:41230208 PMID:40448720
- PIEZO2: green, (biallelic; arthrogryposis, distal, with impaired proprioception and touch, MONDO:0014941) PMID:27974811 PMID:27653382
- PIGG: green, (biallelic; intellectual disability, autosomal recessive 53, MONDO:0014832) PMID:41744056 PMID:34113002
- PIGK: green, (biallelic; neurodevelopmental disorder with hypotonia and cerebellar atrophy, with or without seizures, MONDO:0030037) PMID:32220290
- PIGS: green, (biallelic; Developmental and epileptic encephalopathy 95, OMIM # 618143) PMID:30269814 PMID:33410539
- PIK3R5: red, (biallelic; Ataxia-oculomotor apraxia 3, OMIM #615217)
- PINK1: green, (biallelic; Parkinson disease 6, early onset; Dystonia); (biallelic; Parkinson disease 6, early onset MIM#605909) PMID:28980524
- PITRM1: green, (biallelic; Spinocerebellar ataxia-30 (SCAR30), MIM#619405; intellectual disability) PMID:26697887 PMID:29764912
- PLA2G6: green, (biallelic; Autosomal recessive Parkinson disease 14, 612953; Parkinson disease 14 (#612953)); (biallelic; Parkinson disease 14, autosomal recessive 612953; PLA2G6-associated neurodegeneration); (biallelic; autosomal recessive Parkinson disease 14 MONDO:0013060) PMID:20301718
- PLD3: amber, (monoallelic; ?Spinocerebellar ataxia 46) PMID:29053796 PMID:30312375
- PLP1: green, (x-linked; Pelizaeus-Merzbacher disease, connatal form, MONDO:0017221; Pelizaeus-Merzbacher spectrum disorder, MONDO:0010714) PMID:39762264 PMID:36622199 | red, (x-linked; Pelizaeus-Merzbacher disease MIM#312080) PMID:30046645 PMID:19396823
- PMM2: green, (biallelic; PMM2-congenital disorder of glycosylation, MONDO:0008907) PMID:33407696 PMID:29470411
- PMPCA: green, (biallelic; Spinocerebellar ataxia, autosomal recessive 2, MIM# 213200) PMID:25808372 PMID:26657514
- PMPCB: green, (biallelic; Multiple mitochondrial dysfunctions syndrome 6, 617954) PMID:29576218
- PNKD: green, (monoallelic; Paroxysmal nonkinesigenic dyskinesia 1, MIM# 118800); (monoallelic; Paroxysmal nonkinesigenic dyskinesia 1, 118800); (monoallelic; Paroxysmal nonkinesigenic dyskinesia 1, MIM# 118800; MONDO:0007326) PMID:15262732 PMID:15496428; (monoallelic; Paroxysmal nonkinesigenic dyskinesia 1, MIM# 118800) PMID:15496428
- PNKP: green, (biallelic; Ataxia-oculomotor apraxia 4, MIM#	616267) PMID:28552035 PMID:25728773; (biallelic; Microcephaly, seizures and developmental delay, 613402; Ataxia-oculomotor apraxia 4, 616267) PMID:31436889 PMID:31707899
- PNPLA6: green, (biallelic; Boucher-Neuhauser syndrome MIM#215470; Laurence-Moon syndrome MIM#245800) | amber, (biallelic; PNPLA6-related spastic paraplegia with or without ataxia MONDO:0100149) PMID:32623594 PMID:36825042
- PNPLA8: green, (biallelic; Mitochondrial disease, MONDO:0044970) PMID:40580440 PMID:39680195; (biallelic; Complex neurodevelopmental disorder, MONDO:0100038, PNPLA8-related)
- PNPT1: green, (monoallelic; Spinocerebellar ataxia 25, MIM#	608703) PMID:35411967 PMID:37935417
- PODXL: red, (biallelic; juvenile-onset Parkinson disease) PMID:26864383; (unknown; juvenile-onset Parkinson disease) PMID:26864383 PMID:20706633
- POLG: green, (monoallelic; autosomal dominant progressive external ophthalmoplegia MONDO:0008003) PMID:20301791 PMID:15351195; (biallelic; Mitochondrial DNA depletion syndrome 4A (Alpers type) MIM#203700; Mitochondrial DNA depletion syndrome 4B (MNGIE type) MIM#613662)
- POLR1C: green, (biallelic; hypomyelinating leukodystrophy 11, MONDO:0014666) PMID:40176224 PMID:38550343
- POLR2A: green, (monoallelic; neurodevelopmental disorder with hypotonia and variable intellectual and behavioral abnormalities, MONDO:0032829) PMID:33665635
- POLR3A: green, (biallelic; POLR3A-related disorder MONDO:0700276) PMID:32600288 PMID:32373668; (biallelic; POLR3A-related disorder MONDO:0700276)
- POLR3B: green, (biallelic; Leukodystrophy, hypomyelinating, 8, with or without oligodontia and/or hypogonadotropic hypogonadism, MIM#614381) PMID:22036171 PMID:22036172
- POU4F1: green, (monoallelic; Ataxia; intention tremor) PMID:33783914 PMID:8876243
- PPP2R5D (protein phosphatase 2 regulatory subunit B'delta): green, (monoallelic; Early onset Parkinsonism; Houge-Janssens syndrome 1, MIM#616355) PMID:33338668 PMID:32743835
- PRDM13: amber, (biallelic; cerebellar dysfunction, impaired intellectual development, and hypogonadotropic hypogonadism, MONDO:0859229; pontocerebellar hypoplasia, IIA 17, MONDO:0030890) PMID:34730112
- PRDX3: green, (biallelic; Cerebellar ataxia MONDO:0000437, PRDX3-related) PMID:33889951
- PRICKLE1 (prickle planar cell polarity protein 1): red, (biallelic; Progressive myoclonic epilepsy 1B, 612437; Progressive Myoclonus Epilepsy with Ataxia) PMID:20301774
- PRKCG: green, (monoallelic; Spinocerebellar ataxia 14, MIM# 605361) PMID:34292398; (monoallelic; Spinocerebellar ataxia 14, MIM# 605361; Myoclonus)
- PRKN: green, (biallelic; autosomal recessive juvenile Parkinson disease 2 MONDO:0010820); (biallelic; juvenile parkinsonism/dystonia; Parkinson disease, juvenile, type 2) | amber, (biallelic; Parkinson disease, juvenile, type 2 MIM#600116; paroxysmal exercise induced dyskinesia) PMID:37205242
- PRKRA: green, (biallelic; dystonia 16 MONDO:0012789) PMID:33502045; (biallelic; Dystonia 16, MIM# 612067; MONDO:0012789) PMID:18243799 PMID:25142429
- PRMT1: green, (monoallelic; Neurodevelopmental disorder, MONDO:0700092, PRMT1-related) PMID:39937650
- PRNP: green, (monoallelic; Multiple allelic disorders reported; Huntington disease-like 1) PMID:2564168 PMID:34324063; (monoallelic; inherited Creutzfeldt-Jakob disease MONDO:0007403; Gerstmann-Straussler-Scheinker syndrome MONDO:0007656) PMID:20301407; (monoallelic; Huntington disease-like 1 MONDO:0011299) PMID:30713928 PMID:27400454
- PRPS1: green, (x-linked; Adult-onset progressive ataxia, congenital strabismus, infantile-onset hearing loss, retinal dystrophy) PMID:41787648 PMID:37670898
- PRRT2: green, (monoallelic; Episodic kinesigenic dyskinesia 1, MIM# 128200; MONDO:0007494) PMID:22101681 PMID:22120146; (both monoallelic and biallelic; PRRT2-associated paroxysmal movement disorder MONDO:0100556) PMID:33126500; (both monoallelic and biallelic; PRRT2-associated paroxysmal movement disorder MONDO:0100556) PMID:26598494 PMID:31193310
